Cell type: Glial cell, Intestine, Invasive adenocarcinoma
Species: Mus musculus
Database: CellMarker 2.0
Cell Ontology: CL:0000125
Papers: Tumor-initiating stem cell shapes its microenvironment into an immunosuppressive barrier and pro-tumorigenic niche. Cell reports 2021 (PMID 34496236)
Tissue: Intestine
Condition: Invasive adenocarcinoma

Marker genes (2):
- Gfap (glial fibrillary acidic protein): experiment (PMID 34496236)
- Ncam1 (neural cell adhesion molecule 1): experiment (PMID 34496236)
